# sgrT iModulon

Organism: Escherichia coli K-12 MG1655
Source: iModulonDB, dataset precise278
Method: independent component analysis of an RNA expression compendium
Expression variance explained: 0.17%

Member genes:
- pgi (b4025): glucose-6-phosphate isomerase [Nucleotide transport and metabolism]
- ecnA (b4410): entericidin A lipoprotein, antidote to entericidin B [Function unknown]
- sgrT (b4662): putative inhibitor of the PtsG glucose transporter [Energy production and conversion]
- yoaK (b4676): small membrane protein [Function unknown]

Function: Contains single dominating gene: sgrT
Category: Biological Enrichment
